Organism: Homo sapiens
Source: TFLink, small- and large-scale evidence (part 2 of 2)

Targets, continued:
SYVN1, TOB1, NONO, RPL10, BRD1, NEURL2, MICOS10-NBL1, CEP85, NDUFV3, PHGDH, ZNF138, SNX24, TMEM43, LACC1, POLR2I, HSPA2, COPG1, SRD5A1, TPX2, RNF44, MVB12A, GSK3A, NMD3, ZSCAN5A, DPYD,
TMEM168, GTPBP8, NPAT, ESYT2, ADSS2, SPMAP2L, MT-ATP8, FAM117A, RPS20, CPT1C, ATG4C, MT-CO3, PPP1R12B, CTBP2, IQCK, GTF2H1, RHOJ, BBS4, SIRT2, SLC16A1, STYXL1, NMRAL1, PFAS, CNTD1, SIK2,
INO80E, SHC1, EMD, SLC2A4, ARID1A, AEN, TMEM9B, CCDC86, ALKBH7, ZNF232, FPGT, FRMD6, HSPB9, MZT2A, ZC3H6, IFT20, PRKAR1A, C1orf56, DMAP1, RUFY1, MRPS31, REXO2, ILF3, NCDN, KCTD10,
CPSF3, FYCO1, PCID2, RPS28, RALGAPA1, CDC27, GLCE, NAP1L4, TLCD1, PYGO1, MCM10, RABGGTB, LCORL, RHNO1, MYL6B, LPXN, DUT, PPA1, BROX, PRMT5, PNPO, HCFC1R1, DBT, TAF8, GABPA,
PIGB, IL23A, ZNF880, SLC38A6, CORO7, GDF9, BAX, EIF3H, SERHL2, ZNF141, SLC25A17, MRM2, ILF2, WBP1, ASDURF, UBE2F-SCLY, SGF29, TENM4, CACUL1, ZBTB21, NEDD8, SPDL1, MEX3A, SNRPC, SLC25A44,
MBD6, PAGR1, HSD17B6, TOPORS, GGCT, PSMC6, H2BC11, RPE, CCDC159, IFT46, NFU1, AIG1, RPL26L1, DCAF1, GAK, ZNF512, CALM1, RAP2B, TRMT13, NFATC2IP, MOK, PLCG1, ZBTB35, ATP11B, PIGT,
HMBOX1, MCM8, SDHAF1, CD247, CTCF, TUBA1A, CTF1, ZNF649, YME1L1, CYCS, OSCP1, DRAM2, ITPKC, CTPS1, PTPRG, CSF1, SPSB3, SKIDA1, MAPKAP1, MSANTD3, ZNRF2, HELLS, FKBP3, TMEM161B, MCM7,
MPP2, TCF19, ZFP28, CEP44, TMEM263, MSRB1, MRPL3, VMAC, ZNF460, TMEM200B, CRNKL1, LEMD3, FNTA, PPME1, METTL25B, HTT, MDM2, PARP10, ZWILCH, MIPOL1, MIS18BP1, UQCR11, CNOT3, NQO1, RFX5,
EBNA1BP2, GALC, CCDC25, LRRIQ3, CRYZL1, MED29, TCEANC2, RRP8, PGAP4, NDUFS2, SLC35B1, SPRY4, ZBTB14, KMT2A, VPS50, HMGXB4, HEATR1, SRBD1, ALS2, CHRAC1, NEK4, SMC3, SHMT1, TCF4, SPATS2,
NPHP4, CTDSP1, ZNF442, TSEN2, ABHD11, CHCHD1, HOXA1, RNF11, LARP7, H2AZ1, NFATC2, EMC6, RFXANK, TMEM39A, GMEB1, ENSA, NME1, CEP43, TPD52L2, EDRF1, SAFB2, UGGT2, CDC7, MED27, KIAA0586,
PRKRA, CPTP, MICALL1, SNRPE, TSSC4, PTGES3, SUCLG2, PTPN4, GTPBP1, SKAP2, CBLL1, EEF1E1-BLOC1S5, EXOSC2, COX8A, FHIP1B, STYX, SUGT1, NAPRT, DAXX, LMAN1, KRR1, ERH, RPL12, ST7, CDR2,
TFAP4, FXR1, C6orf118, DNM1L, HDGF, MIF4GD, IKZF5, TLN1, MCM6, GSTO2, CCNG2, INKA2, NAA25, SRP19, CNRIP1, USP11, HACD2, USP1, PLA2G6, ACOX3, TXNL4A, COPS7B, METTL26, SMDT1, STX16-NPEPL1,
NSMCE2, ADK, GNA13, GSTO1, ZCCHC8, ACAD10, ANKRD54, CLP1, STAT3, MAP3K2, BCKDHA, IQCB1, PSMG1, ZNF629, DTD1, CDC42, LRP2BP, PXMP2, ZC2HC1C, FANCC, LRRC57, GTF2H3, MEPCE, ERLIN1, SIRT3,
HAPLN3, S100A2, UBE2W, KLHDC4, BCORL1, PWP1, SERTAD1, ATP6V1H, ZNF549, ATP8B3, HROB, NUP133, FEM1A, RGS5, DDB1, RPL18, PEX13, CTNS, ANP32E, MZT2B, RPN1, PSMD12, MATCAP2, ZNF814, H2AC4,
UBA6, SPTLC2, DNALI1, IL1RAP, ZNF503, PSMD9, SLFN5, ZNF511, ZNF112, MYL11, ATG5, CAV1, PMS1, RPS6KA1, CRY1, ZC3HC1, CCDC137, STXBP3, ARPIN, ZNF790, ITGA7, AGPAT1, HBP1, RNF138, DNAAF3,
PAPOLG, CCDC146, PIGBOS1, HACL1, CCDC122, MAGI1, AKAP19, ELL3, PEX16, TBCC, SUPT5H, PANK2, CFAP184, RER1, RAD9B, NR4A2, MVK, RFC1, MRPL58, RSPH14, DYRK1A, ZEB1, U2AF2, MAEA, KDELR1,
DLEU1, RHOF, RECQL5, USP54, MPND, PIAS1, HLA-DMA, H4C1, YTHDC1, E2F7, HSPB6, SNRNP25, PSMA1, PALM, WDR27, TIMM10, STARD3, GPD2, CRKL, USP36, BBS1, STK11IP, EEF1E1, NIF3L1, RPP14,
ZMPSTE24, TIGD1, DLD, UXS1, EP300, VPS33A, XBP1, MRPS24, CES2, GOPC, HSD11B1L, MIX23, RRP9, FDXACB1, PEX1, DHX9, GTPBP2, YES1, CCDC163, GPAA1, CDCA7, TGOLN2, CANX, PLCD1, BCL9L,
TMEM267, RAPGEF3, AKT2, TMA7, COX7A2L, METTL21A, ETF1, NR2C2, GPR85, TBC1D8B, ANKRA2, CNPY2, C4orf33, PTRH2, ORC6, TBC1D15, LYRM2, ASTE1, HSPE1-MOB4, STAG3, NSL1, SIL1, CFAP68, WDR74, ZNF782,
AP2M1, HSPD1, AMN1, SNRPD3, TUBB, TLN2, CLIC4, HNRNPUL1, ZNF14, ZNF92, ARL3, MAGOH, RECQL4, LMCD1, PROSER1, FBXL12, MRPL22, ATG2A, ADAMTS3, PIBF1, REV3L, GRAMD1A, ZNF788P, PPM1D, EFCAB7,
AXL, PTMA, PRPF6, ACADVL, SMG7, PPCS, STX16, LMBR1, BCAR3, MPC2, STMN1, PAPOLA, ATP5PB, FOXN2, MTHFD1L, RNF34, ALG9, SLC36A4, WDR77, EXOSC6, ETNK1, PRC1, TMEM33, CLASP2, ZFAND5,
TIAM1, HNRNPAB, SAP30, SGK1, CORO2B, SMNDC1, RDH5, PHRF1, HSPB8, MRAS, GINS4, LRRC49, OSBPL8, METTL16, SUZ12, HIGD2A, THAP9, ZBTB45, ZIK1, TPM3, TMEM138, CDK4, INTS3, PITPNB, SREK1IP1,
ARID4A, GAS2, AKAP3, GPATCH3, SUV39H2, PRKAG1, ERCC2, PHLDB1, ASB1, CTSA, NDE1, PREPL, BTF3L4, PLPP1, GPCPD1, ZBTB49, OSBPL11, NCBP1, HEXA, SH3GL1, NARS2, STK4, LRRC34, SELENOM, CYB5B,
PTN, ZCCHC2, MMP1, RABGEF1, PPP2R3B, KDM4A, TPP1, MAP2K2, KIZ, TRA2A, PSMD7, ADPGK, CERT1, COX18, CALR, S100A1, E4F1, SLC12A4, NDUFB1, GUSB, ATP2C1, CRELD1, RABAC1, PRDX1, NCKAP5L,
SSR3, ZFP36L1, COMMD10, C1S, OGG1, PHB2, RAD51C, CCDC18, TXLNB, KDM3A, FOXJ3, SPPL2A, SPC25, NCAPG2, CUL3, DUSP12, E2F1, FUZ, DSTN, THUMPD3, HOMEZ, ACAD9, CYB5D2, VAMP8, B9D2,
FKBP9, DCAF5, CCDC66, PTPRS, PKP4, UBQLN1, LDHA, ZNF354B, METRNL, OTUB1, ARHGEF39, TEX14, SUN1, DIP2C, ARRB2, FOXC2, HILPDA, KCTD3, PHF23, FBXO15, DR1, RTEL1, EMILIN1, STAT2, CYB561A3,
CNTLN, GNL1, TRNAU1AP, U2AF1L4, ITM2C, PHACTR4, HNRNPUL2, PAFAH1B3, TRMT44, RND2, ASH1L, SPATA7, DNAJC21, YIPF6, ISG15, ITGB8, EBAG9, RPP25L, RNASEK-C17orf49, CC2D2B, IFT25, BABAM2, COQ3, PARS2, H2BC21,
BABAM1, C1orf159, LTBP1, NBR1, PLEKHH3, RPL31, DERL1, ZDHHC6, CMTM3, VTI1A, KLHL28, KIF2C, SDE2, CREB3L4, DCTN3, CDNF, CHM, HMG20A, DDX19B, CSNK1D, ORC4, RRAGC, ZNF589, PKNOX1, TESK2,
MLST8, MTAP, ZNF665, DNAJC17, TPI1, CAMK2N1, SHKBP1, EIF1, RNF26, CLCN6, METTL3, CEP192, RITA1, SMAD2, ZNF621, DRC10, VPS13A, YPEL5, BNIP3L, SLC3A2, SETD5, ABCC3, ALG10B, CHCHD4, RPGRIP1L,
ENOX2, ATP6V1C1, COX11, DHODH, ZFP3, ANAPC15, ICAM5, ZCWPW1, TIMM50, SBF2, DOLPP1, ACAD8, TAF13, YIPF5, DYNLL2, CMC1, SYTL2, HSPB1, BLOC1S2, GABARAPL1, IER5, ERBB2, CMSS1, PIGO, DNAJA2,
YDJC, GPR108, ATXN3, ARHGAP1, RHOBTB1, PUM1, SLC39A6, BACE1, ORC3, MB, SKA3, SLC2A8, AMPD3, CIART, RPL15, ARID1B, SMCHD1, GPHN, ATP5MJ, ZSCAN30, ZNF628, DPM1, LRRC28, PTPN23, FLYWCH2,
PTGES2, CYP2R1, FDFT1, DNAJB9, C2orf42, STC1, KHDRBS1, MAP3K20, USP9X, ACACA, UBXN6, HAUS8, ZNF519, TMSB15B, RBM33, OXCT1, RPS3, NECAP1, TGIF2, CLK3, ERAP1, FUCA2, TIAL1, PANK4, PLAG1,
FTSJ1, TRDMT1, IDH3A, LRRC15, NUP155, TMEM126B, KMT5A, NDUFS1, NUDCD1, LRIG3, RPL23A, SNAPC3, YARS2, CDHR3, TAF6, CNTRL, ATF7-NPFF, MTHFS, NOL11, CFAP20DC, RAB30, PRDX3, PAFAH1B2, NES, KNOP1,
LIAT1, PKMYT1, TMPO, FOSB, SUMO1, ZNF626, RBP1, YWHAE, HNRNPA2B1, CSAD, H2BC17, FAM228B, RARA, SRSF2, HNRNPC, PDCL, COL1A1, CEP128, NRGN, DENND4A, FLAD1, RSPH4A, GRPEL2, TRNT1, NDUFAF7,
THAP10, RNF20, CHCHD3, AFG3L2, SP4, CASP3, CCAR1, SLC25A26, RPL26, ZCRB1, DDX6, STAM2, METTL18, GLOD4, RPL35, IPO9, NADSYN1, GTF2A2, KIAA0753, TTC33, IFIH1, SNRPB2, TMEM63B, CALM3, SRPK1,
EOLA2, MEX3D, TAF1D, NCOR2, APEX1, CNPPD1, C19orf25, PRKCSH, AZIN1, GTF2A1, MRI1, RPRD1B, DDX42, ZBTB1, RANBP9, ITK, ATP6V0D1, CDT1, PAQR4, CCNB2, MELK, TBC1D31, TUSC2, TATDN3, UBE2V1,
ZMYND8, HAUS2, ZGRF1, SLC43A2, MPI, RPL27, GET3, EZH2, IBA57, CACYBP, MORN1, UGP2, PI4K2A, KCNMB4, MTX1, NUP93, CR1L, RAD9A, ATG10, TMX3, MYNN, STARD3NL, NFIB, DMC1, FZR1,
LRTOMT, CYB5R5, DLGAP4, TTI1, HPS4, MTHFD2, ATP6V1G2, CREBZF, FHOD1, RAB11A, MEA1, GABARAP, ACOT7, COA4, CCNDBP1, ATOSB, ALKBH5, PCMT1, NEURL1B, ZNF860, RCBTB2, LRRC75B, SPTY2D1, ZNF639, WWTR1,
JARID2, GMNN, DDHD2, POLE3, ARMC8, ATRX, UFSP2, PRMT7, EME1, WDR87, ERLEC1, OSBPL1A, SPAST, TMEM242, TRIP10, ZNF518A, UQCC6, PTPDC1, RFT1, RGMB, FAIM, XPNPEP3, AP5Z1, MINDY3, AP2A1,
PDXP, BCL2L12, HUNK, GATAD2B, KDM5C, APOL3, RUNX1, COX16, WDR6, TRADD, YTHDC2, C9orf40, SLC35B4, SAPCD2, MAGI2, ESR2, PDE12, PPP2R5A, RPLP2, TP53, ARCN1, HNRNPL, TBPL1, LAMTOR1, IPMK,
RPS25, ACLY, SLC7A7, SCML1, SLC61A1, CEP350, NCAPD3, GTF3C6, SRSF6, ATP5MF-PTCD1, CFAP57, PDS5B, MRPL46, ZNF213, HEXB, ULBP3, ABCE1, PJVK, SNRPD1, RNF41, MCM9, MRPL55, SPG11, TMEM102, SUPT4H1,
CALU, ZNHIT2, PLPP5, DDX46, POLD1, PEAK1, SNTB2, SMC2, PWWP2A, ZCCHC24, OSGEP, SNRPF, ERICH6, ZNF484, POLI, KLHL18, ZBTB20, NPTN, SMAD6, KAT7, CRAMP1, SREK1, WBP2, BAP18, IQGAP3,
ZNF490, H2AC14, MANBA, TRPT1, NOLC1, TNFSF13, TUT1, SHOC2, NDUFC2, SHF, SPTBN4, CRADD, CCT6A, LGALS1, MTFR2, PLEKHA6, HMGCS1, EIF4A3, ERP44, MT-ATP6, TFDP1, ITGAE, PPP5C, NUBP1, NSUN4,
SECISBP2L, C3orf38, CCNT1, MRPL37, DPAGT1, MIPEP, HECTD1, CENPA, FAM217B, SLCO4A1, SCARA3, EXOSC9, HMGN1, CCDC148, ELMOD3, UBXN8, PAIP2, DCAKD, TRMT2A, TBC1D10A, TRIP11, DYNLT2, SNAI1, NUP160, DCP1B,
UACA, C17orf100, MYO1E, RTKN2, KIF22, RAB14, SEC23IP, RPL17-C18orf32, MFAP1, GOLGA2, ORC5, PSMB8, BCL7B, ACVR1C, ERGIC2, FOXL1, PIK3CA, USP53, ZNF326, ALDH7A1, HMOX2, DDX19A, CDC14B, USP22, NECAP2,
PSMD13, KCTD5, CEP57, THAP7, GPRC5A, POGK, TCEAL9, AKAP1, POLM, SDF2, C22orf46P, SSU72, TUBB4B, PPP1CB, DNASE2, ATP5MF, FBXO5, RNASEH1, KIAA0825, MOCS3, TTC9C, TNFAIP8, MAP3K7, VTA1, GHDC,
SFMBT1, GOLGB1, PHIP, PHF20, PLK4, TMEM234, RHOC, CSTF2T, WWOX, WDR45B, CYLD, AGTRAP, BRD2, KATNAL2, SHLD3, UBE2M, ZNF107, ZNF300, TTC21A, ATR, SNAPIN, WDR48, CLCN3, ECPAS, TBCB,
PHAF1, ASCC3, SDR39U1, THEM4, LSM14A, BDKRB2, NDRG3, CREBRF, KLHL25, MYG1, METTL6, SPAG7, RUMY1, GREM1, LMBR1L, VCL, TIGD3, CCNB1, SLC31A1, STIL, RBM48, EZH1, PEX6, RBM27, COP1,
ZNF581, WDR81, ZNF772, MAPK8IP3, ZC3H11A, EPM2AIP1, UBLCP1, ACTA2, PRPF31, B3GALT6, DHRS1, DCUN1D4, NABP2, SPRING, IFI6, GOT1, ZNF713, UBR4, SFXN5, GIPC2, EFCAB12, PSMC5, DHX35, ETV1, PUM3,
TUBE1, SMC4, PCF11, TMEM183A, KIF23, PSRC1, POLD2, THEM6, GRWD1, RPL17, IARS1, SLC4A1AP, RPL4, TUBA1B, DRC8, SEC23A, SDHD, TONSL, FBXO45, PANK1, LENG1, MADCAM1, SLC16A7, C10orf143, SLC39A13,
AP1M1, ETAA1, SNRPA, ANKRD37, MED21, DDIT3, ESYT1, PPHLN1, ROBO3, ERI2, ANXA2, MXD4, PRRC2A, EXTL2, NCSTN, AKAP9, ZC3H15, VPS35L, SOCS7, SMARCAD1, POLR2A, MIF, FBXL18, ZC3H4, IST1,
SLX9, CYP20A1, PAXBP1, KPNA5, CMTR1, ACTL6A, NANP, SNRNP40, SECISBP2, FAR1, GET4, LSM5, SLC5A6, USP51, PLEKHM3, ASPH, ATP6V1G1, HSPA6, SLF2, LCMT2, POLR2B, DERL2, ING4, SPEN, CHD8,
DDA1, ATG4B, MAST2, CCDC13, TRMT1, PCCB, CACNA1C, NF2, TSPAN11, B4GALT3, UBIAD1, ZRANB3, WDR37, RAPGEF6, CDC37, NDUFB2, ZNF230, NFKB2, TXNDC9, PTPN14, TNFRSF14, ING1, SYNGR4, MTA3, SLC36A1,
COX14, COA1, IGF2BP3, SCYL2, ZNF414, ABITRAM, GTF2B, ZNF730, ZNF710, MRTFA, TROAP, DHX8, UXT, FAM216A, ZNF438, TUFM, RRM1, SNX15, C2orf76, PISD, DCAF11, NUP62, CCDC43, MRPS18B, ARID5B,
PKIB, TRAPPC4, TBCD, KLHL12, ZNF417, SETD4, MDC1, ITGB3BP, SERBP1, PYCR2, G2E3, FBXL8, SYP, DAND5, CLDN6, MRPL1, AFG2A, RB1, AP4E1, POLR3D, LNP1, HAUS4, PRPS1, OGFOD2, RDX,
KHNYN, DOHH, SHCBP1, TSSK6, BCL7C, TMEM60, STMN3, ARPC1A, SLC2A9, MKRN1, TCEA2, DIXDC1, AURKB, MIMS1, ZNF37A, KANSL1, TYW3, IRF1, FTSJ3, OXA1L, PDCD4, PQBP1, PDP2, CDC20, TEPSIN,
EFEMP2, SMARCE1, TMEM70, CLTA, KLRG1, MAT2A, GGCX, NAB2, CHRNA1, NAV2, ARMCX1, TIGD7, DNAAF19, UBC, CSTF3, HMMR, DDRGK1, STRADA, MRPS16, TRMO, CCDC120, LSM1, COA7, PDCD10, ANKHD1,
XTBD1, ZNF383, ZNF583, AXDND1, ZMIZ1, HERPUD1, EXD1, CHUK, BIRC2, CYGB, PRKCI, ZNF770, SLC26A2, CNOT8, DCLRE1B, ACADSB, FYRD1, DUSP6, NUBPL, RBL1, HSP90AB1, TDP1, ZNF644, YEATS4, TXNDC17,
TMEM67, NR2C2AP, NUP43, AGFG2, ZNF692, TMED5, EPS8, DOK1, CCDC7, UTP15, SCD, CCDC28A-AS1, ZNF829, PRR3, ZBED11, TCP1, PARP9, ETFRF1, RANBP1, RELCH, PXYLP1, GPR162, TIGD4, REXO5, LTN1,
DHCR7, PMF1, WBP1L, N4BP1, CCM2, RHEBL1, GPR137C, WDR59, COQ10A, FN1, NDUFV1, RSL24D1, C6orf52, KRABD5, NAPA, GEMIN7, WASHC3, TMEM222, PFKFB4, STK17B, DISP3, TSEN34, ADORA2A, TRAPPC3, PABIR2,
SAE1, ATP6V1D, ELP3, EHMT1, USP3, EIF6, METTL2A, PTPN21, FBXO42, ZNF821, RPL13A, GLYR1, NUS1, CCSAP, SYNCRIP, CAPG, IFNAR1, MLF1, SERF2, INO80B, H2BC3, CNBP, ATP6V1G2-DDX39B, UBE2S, HNRNPDL,
ZNF19, PAK4, C8orf44, AP4S1, CNOT1, DZIP3, TMEM116, H2BC14, CLEC16A, FEM1B, DEPDC1, CIMAP3, TRMT61A, IMPG1, CLN8, NOL8, KBTBD7, COQ5, L3MBTL2, EFCAB6, RPL29, ZMAT5, TARS2, H2AC12, KTI12,
FBXO9, ZNF778, RPL5, ZNF136, PLAUR, DHX40, BORA, GPR3, EMC4, UBE3B, CEP89, UCP2, LTAP1, MSH5, TCTN1, PTCD1, ADPRM, KANSL1L, SELENOF, SEC13, OXSR1, DNAJA3, DTX3, CCT8, TCHP,
BTBD19, ODF2, SEPTIN9, RNF40, NET1, HIRA, GCA, FAM168A, CFAP119, MARCHF8, TMED2, TGFB3, TTC7A, FERRY3, CATSPERG, CDKN2D, PSMC3IP, SRSF5, PPFIA3, SRFBP1, SLFN11, GEMIN6, PITHD1, ARPC2, OAT,
RHCE, FIG4, MRFAP1, POLR1C, DPH2, SMU1, CNOT2, PCNX4, POU2F1, NAA20, DCAF13, FIRRM, XDH, ZNF324B, CCT4, MED20, CFAP410, CHURC1, ARIH2, MAFG, NUP98, GNAI3, RFC5, MAIP1, ZNF160,
NCAPG, DAZAP2, TIMM10B, PTTG1, ZNF45, RFC2, TARBP2, DKKL1, STUB1, MATCAP1, ODR4, TBC1D12, SORBS3, NUTF2, HSPA4, LSM11, CREB5, TSN, ISCA1, TM2D1, IPO8, SENP2, ZNF718, NFKBID, GORASP2,
OPA1, RAD23B, GORAB, HSPA1A, RANBP6, ATP5PF, ZSCAN25, UIMC1, MAP4K1, TRA2B, ADCK1, MICOS13, MIS12, RAB3D, RBKS, P3H3, ISY1, TIA1, L3HYPDH, SRSF11, LMF2, GPBP1L1, DNAI1, COPB1, FDPS,
ZNF114, EEF1A1, RHBDD3, FARS2, LOC730098, ASNSD1, ZSWIM9, WDR46, AP2S1, C2CD3, TPBG, GON7, UNG, IPO7, CACTIN, STT3B, DDAH2, ZNF493, ZNF891, ZNF695, ZNF75A, GAS2L3, RCCD1, NUDT2, MPV17,
SACM1L, GEN1, WDHD1, MRPL52, RPS19, ATP6V1F, RPS21, MRPS33, SLC25A14, AKAP13, PET117, TSC22D1, KMT5B, RAD54B, MFN2, SKA2, KDM4C, WASHC2C, ISG20L2, NRG1, EIF3M, TAF12, CCDC22, CEP72, TIFA,
ZNF292, ALKBH6, FANCM, TMX1, ZNF24, SLC38A7, SRRM5, LIN7C, HNRNPH3, TAF11, TMEM245, CCDC110, CHMP6, RAB18, DIMT1, CDC123, CDC37L1, PTK2B, ZNF878, CENPO, SHC4, UTS2B, SETD9, VEZT, UQCRC1,
RPS8, LDLR, TNFRSF10C, MED25, SRSF1, WDR13, DVL2, ALDH9A1, USP37, MAF1, CDV3, ZNF697, CSPP1, PSMC3, CPT2, ECE1, NOSIP, GOLIM4, VARS2, CCDC121, KRTAP2-4, RPF2, SPDYC, WDPCP, MYBBP1A,
NFE2L1, MCM5, ROR2, INVS, CWC22, USF1, SETMAR, ADGRV1, CENPS-CORT, CDK5RAP3, ACTR3B, FAM24B, PHAX, CHMP4A, RPS6, GTF3C1, COMTD1, TRIM68, CEP131, GVQW3, HMGA2, GSTM4, CHAMP1, HNRNPLL, SYDE1,
EFCAB11, RNF141, ATF4, INTS4, METTL23, MAML1, COG4, DCLRE1A, TMBIM4, M6PR, WDR33, C6orf120, RNF181, SMARCC1, CHMP3, PPP1R15B, POLG, NHP2, EXD3, C11orf71, PLCXD1, PSMA3, SP100, MOSPD2, SNRNP27,
ZKSCAN8, GABPB1, PIH1D1, SARAF, KCNH4, PER2, ANKZF1, ANKRD24, ACP2, G3BP2, LRRC74B, APOLD1, PLEKHJ1, FIS1, QTRT2, NADK2, IREB2, CDK12, MICU1, COL12A1, ZCCHC9, CBX5, ZNF426, KLC2, PPP1R11,
COA5, SLC30A7, EIF2AK1, ZKSCAN1, MTREX, C2orf69, ESD, AP1S1, RCAN3, LZIC, ZNF226, CDK5RAP2, TLK1, SDHAF2, HS2ST1, CARHSP1, AFMID, SLC39A14, AGA, TOPBP1, SNU13, ATP13A1, GABPB2, DNAI4, DNA2,
ETFB, TTC23, RIF1, ZNF217, TSLIG3B, AP2B1, CSTPP1, MMACHC, KBTBD3, GBA1, RNPC3, API5, TAS1R1, ADM, DDX10, RASAL2, RPL38, HMGN3, TEAD1, UTP6, LRRC41, CDK1, TMED1, PI4KB, TXNRD2,
IRGQ, PSMC2, NDUFA11, YLPM1, POC1B, ATP23, TRIM5, ID2, PPP1R18, CHMP1A, TOMM6, CDCA5, PLEC, ULK4, HS1BP3, ZNF582, SAXO6, AKR1D1, EXOC1, FERMT3, NASP, ZFYVE19, ATP5F1D, COQ10B, PRDX5,
STRAP, UHRF2, SMC5, USP14, IFRD2, C19orf44, SND1, ZC3H3, CCNK, ZNF76, ZNF253, BRAT1, DYNC1LI1, APOBEC3C, LEKR1, PSTK, RBM3, FNDC3A, CHAC2, ZNF367, LPCAT3, KLF2, FAM187A, INPP5F, SCLY,
FBF1, C22orf39, NHLRC3, DYNC2I2, RNASEH2C, MED31, ZNF492, TMEM87A, COPS3, NDFIP1, LLPH, EIF2B5, RPL35A, COPG2, ALKBH3, FUT8, DLST, ZNF429, COG1, HEATR6, SEC31A, DNAJC8, SUB1, EFHC1, GALT,
CAND1, EIF1AX, CXCL2, SMC1B, RETSAT, FASTKD4, TXNRD1, DDX5, WRAP53, MEIS2, BLOC1S5-TXNDC5, MCOLN1, RPL21, TOR3A, FCGRT, KPNA4, ZNF616, MIGA1, PRRT2, ASXL1, EDC4, PSMA6, AHSA2P, ZNFX1, DRC9,
CIPC, PHPT1, AP3S1, PIP4P1, ZNF207, GPT2, UBE2I, HNRNPA1, RBPMS2, STAG2, STK40, LMTK2, ZNF250, EFTUD2, AMIGO3, SCAMP2, PHF13, TBL2, CHN1, ASCC1, ZNF547, MEX3B, ARL15, DNAJC16, CDC42EP4,
ZNF473, ZNF180, ZNF709, RGS2, PRMT2IP, ZNF384, PTCD2, PFDN6, EXOC5, BORCS7, TMSB15A, AP1G1, KATNB1, SF3B5, STK35, KIF4A, LBR, STK17A, ZNF268, HMCES, TLE1, BTD, SEC14L1, BANF1, POLR1A,
MIEF2, TBCK, FGD6, AHI1, FOS, CTDSPL2, CD2BP2, NAPEPLD, TSLIG1, TRAPPC1, STARD6, PPIL2, TADA2B, HP1BP3, BTBD10, SPECC1, ERVK3-1, BICD2, LEMD2, KDM5B, DHFR, RPAP3, WBP4, PIK3R4, OSBPL10,
AVL9, VPS54, THADA, SCAMP4, GTF3A, WAC, PCNA, BSG, RSPH3, MZT1, CEP126, SMIM13, CDC14A, FAAP20, COASY, EIF5B, PER1, SLC25A16, MTRES1, TRAK1, EIF3K, RIC8B, FAM218A, LONP1, EXOC4,
PRORP, PLXDC1, CLGN, EXOG, ARPC5L, RPS13, RCC1L, CLSPN, UTP11, HSPA9, HNRNPH1, ATP5MC2, ZCCHC17, RAD52, ZNF680, PDCD6IP, RIBC1, TANGO2, IWS1, CLEC11A, TRIP13, BBC3, CA13, SP2, HIBADH,
DDX56, C5orf22, EIF4H, NQO2, DCTN2, HDLBP, PEX12, SPAG16, POLN, TBCCD1, PGGT1B, BLM, NOP58, RO60, PIDD1, LRRCC1, VWA3B, MED10, NXT2, GMCL1, TTC21B, AIRIM, PHF12, DCXR, RNF123,
EIF3L, RPS14, CSRNP2, RACGAP1, AMOTL2, CCDC171, FBH1, C12orf43, PARD6A, UBTF, AQR, ABCB10, DCPH1, NECTIN2, FBXO41, SPHK2, UBXN2A, SON, MRM3, RNF24, SRPRA, SERP1, MTF2, XPOT, NAMPT,
NFKBIL1, BMPR1A, MYBL1, CRCP, NUSAP1, LRR1, RELA, RIBC2, H2BC26, HSPA13, HSPBAP1, PALB2, KCTD6, UBAP1, ALG3, POLR3K, RUSF1, VPS4B, ADH5, IKBIP, UBE2Q1, UFC1, UQCC2, SLC19A2, STAP2,
ANAPC11, PSMB9, TSR2, RACK1, POGZ, GADD45A, FTL, SLC2A3, TRAPPC2, AKAP8, SOCS4, MYH10, B4GALT2, ZNF219, SPACA9, ARPP19, MDH1B, MAGOHB, RAB40C, SKIC8, ZNF418, ECM1, MXD3, TRAPPC13, VMA21,
PAPSS1, UBE2Z, INTS13, ZBTB25, SNUPN, ASNS, RPL13, PEF1, NRL, ZNF3, WASHC2A, IDI1, BICRAL, CIRSR, RBM22, INTS7, TWSG1, GNAL, ADISSP, TBC1D5, PDHB, PTPN2, RREB1, SLC2A1, PCNT,
PAF1, TANGO6, PLCD3, RALY, DDX17, SLC25A42, ECHDC1, MRPL24, KRT80, TDP2, VPS16, EEF1B2, ZNF256, CCP110, DDX3X, ZNF358, ZNF784, COPS4, RAN, GNAT2, SCARB1, MAP3K12, PRPF38A, FIP1L1, ZNF714,
GANAB, TMEM120A, NAGPA, ZNF562, GCDH, COMMD1, PDE6D, NDUFS5, PRLH, CHFR, IFRD1, ZNF564, CCNT2, CALM2, MBTPS2, ECT2, GUF1, ZNF200, SMIM20, TMEM107, PRPSAP1, PIK3CD, THAP5, RMDN1, LRPAP1,
RSBN1, H1-10, MCM4, NUCB2, RNF121, DVL3, IFT122, PGRMC2, MRPS18C, TMEM256-PLSCR3, ZNF446, THG1L, ZNF611, PDIA3, PTPRK, RINT1, RTKN, SNIP1, ARL6, ATG4A, ARAP3, ANKRD17, PATL1, WDR26, PPIA,
TIMM22, CDKN1A, WDR75, NPM1, SIX1, PFKFB3, HOOK2, SAXO1, PLA2G4C, WDR70, MACIR, NDUFC1, DUSP19, PURG, CMC2, ZNF843, DXO, MFSD1, HK2, RPS27, SKA1, SIN3A, CFAP96, RABIF, KDM6A,
MEAK7, RBM39, WDR36, MTMR4, TSPAN31, YWHAQ, RPL28, LMLN, TBC1D32, DICER1, CDC20B, PTP4A2, DNAH6, CASP7, ISCU, IMPACT, ADAT3, TPCN1, CCDC8, PTPN11, TUBGCP5, BMF, IMPDH2, ZNF561, SRCAP,
SMIM29, TIMM23, SLC15A3, TCN2, AHCYL2, CKLF-CMTM1, VMA22, SART1, HSP90AA1, CSE1L, NCOA5, PPIB, DENND2A, C2CD5, ZNF398, ARRDC4, NR1D2, CTU1, ACTR1A, MTOR, ST20, KHK, TXNL4B, MND1, S100PBP,
ARB2A, PDGFRB, NUDT21, GCGR, TMEM169, SNX5, ZNF548, AASDH, LRRC42, TRIM47, SNAP23, BMP2K, UBR7, NAT10, CCDC91, SLC38A9, ZNF638, APBB3, PLIN5, TSPYL4, ZNF229, ARMCX4, IMPA2, TATDN1, NIBAN1,
FBXO48, CIP2A, RAB11FIP5, SLC25A21, MIER1, CDC50A, NDUFB6, CREB3, PRPF40B, ZKSCAN2, SLC29A1, EIF3D, DDX1, GPSM3, PCBP2, CEP250, TOR1A, ZNF331, CDADC1, PMM2, GUK1, ENO1, CCDC47, CENPW, HIRIP3,
RAD21, TFG, AK1, EPC2, ZDHHC12, ARHGAP19, THOC2, DPP8, PFDN4, MORF4L1, FEN1, GTF2F2, SSR2, NCBP2, MECP2, MRPL54, MIA2, SLC25A32, PAICS, WNT7B, NUDCD2, TOMM40L, ACTN1, AKNAD1, RAD51,
PIGN, AURKA, CREB3L2, CCDC174, ACOT2, RBM8A, ZSCAN18, ZNF514, ODF2L, SARS1, ANKRD13D, ZNF91, MMAB, ATP2B1, ARF6, PLEKHA8, HIPK3, PDPK1, INTS6, ATP13A4, PSMG4, SWI5, DYRK3, ZNF540, MKLN1,
KIFBP, SFXN2, ANKRD7, PAAT, UCK1, MBP, KLC1, HEATR3, NAGK, EIF4EBP1, RTTN, CENPQ, SOWAHC, FAM111A, MED28, RBPJ, SCO1, STAT1, LAD1, UBR2, AEBP2, STRADB, ELP1, MRE11, DLG2,
NFYB, RTN4, DDB2, ERI1, P2RX6, ZNF175, PDE5A, ANKRD16, MAP2K1, ZNF410, GID8, ZNF513, DSN1, MSMO1, DSCC1, FUBP3, SRPRB, ZNF791, TMEM255B, CENPS, PEX19, BCAR1, FAM110A, VPS11, MDH2,
TRMT10C, TP53BP1, MED18, RAB6A, NEXN, NEU1, TOP3A, SAFB, TMCO6, HSD17B12, RPP38, CCDC107, TIMM23B, PHF5A, ARID2, CELSR3, TTF2, TICRR, PIERCE1, PPID, RPS29, GTF3C3, NPR3, RUMY2, EXOSC4,
DROSHA, LONP2, PRTFDC1, AP5M1, USP42, ICA1L, EIF4A2, TWIST1, SLC35A4, SLC30A9, GLG1, ZZEF1, FNDC3B, HAUS1, BNIP2, DLAT, YARS1, CPSF7, ZNF746, ZNF487, RPF1, METTL2B, NOXA1, SPIDR, TCAIM,
ZNF660, WDR11, VPS26B, NDC80, MTPN, BFSP1, SBNO2, ZNF610, CDC42SE1, TOLLIP, WDR53, SYF2, BAG6, FAM76B, HMGB1, SIK3, KYAT1, FANCB, CHMP1B, ADPRS, TOGARAM1, EHHADH, EIF2S1, ZNF451, AGPAT4,
POLR2M, FAU, ZNF335, NDUFA13, RPL36, NSMCE4A, TULP3, PRIM1, SMARCA4, CENPE, RBBP6, RPS27L, PTGR2, PCNP, ADAM9, CLCC1, CPEB2, ZNF430, NEMP1, ZNF433, XKR9, FANCG, SYCE2, TAFA2, TMSB10,
RRP7A, CLASRP, PRMT1, GNB2, COL16A1, GSTCD, EEF1AKMT3, BOD1, CDC25B, NDUFB9, EID2B, EIF4E, GMPR2, ATG16L1, PSMA4, TRIM59, EXOC8, ZNF302, SBDS, TMEM128, CBFA2T2, RBM28, UBP1, H2BC12, PIGA,
TOP1, ZNF764, RNPEP, SCAF11, DPP3, MCAT, TUB, ZNF132, XRCC5, ATP6AP2, TERF1, GANC, MCM3, KAT2A, AKR1A1, CNOT9, FAM32A, DARS2, EIF2AK3, CBX6, CAAP1, MRPL13, CCDC102B, RNASEH2A, ARHGEF7,
TATDN2, AK2, DBF4B, ICMT, RPS27A, ANKRD53, RANBP3, SPRED2, CCNB1IP1, FBXO30, EAPP, WDR3, MAD2L2, MCRS1, PARN, PEG10, TMEM248, ZNF837, HTD2, TBX5, TRUB1, SLC35A1, DIAPH3, NFE2L2, PIK3R3,
BORCS8, BEST1, PPP1R12A, NUPR1, MAK16, IER2, ARL6IP1, CIC, RNASE4, PLOD3, UBE4A, FBXO38, GPRASP3, SOD2, SLC25A19, MEF2B, URM1, ABCD3, CUTA, KLHL29, HOXA2, MYL6, GPBP1, POLA1, SEC22B,
MALSU1, COX17, SSBP3, FZD6, CHCT1, MBD5, ERG28, RPS10, MRPS11, BAD, NSUN5, LETM1, MXRA7, SIRAL2, ITGA4, DPP9, ALDH1A2, KBTBD2, RFX8, ZNF235, LEO1, MTMR2, APOM, ZNF682, MRPL12,
OXLD1, E2F6, FAM111B, RPS10-NUDT3, PHF1, RTBDN, PEMT, ULBP2, ATF7, PPP2R5B, GIGYF2, QTRT1, WRNIP1, USP39, DET1, PSPC1, MRTO4, NBPF3, COTL1, DDX59, CIRBP, DEDD, CFL1, CCDC34, SLAIN2,
HIPK1, PJA2, UBXN4, RBM12, CAMLG, OIP5, FLVCR1, METTL22, GSTZ1, E2F4, LANCL1, PIGW, AMBRA1, KLHL24, EEPD1, USP13, ZNF18, SERPINI1, TMEM203, ARHGAP11A, GATB, KHDC1, TACC1, DDX18, RFX1,
RRAGA, AKR1E2, DERL3, LRRC56, ACAA2, MRPL35, GNAI1, RSL1D1, GTF3C4, ZNF724, CLHC1, EOLA1, CCNL1, COX6B1, PURB, EXOSC5, CDK11B, PHF19, KIF2A, KCNAB2, TLCD3B, TAX1BP1, DIDO1, PAN3, LRIG1,
APLF, SAR1B, PROS1, C6orf62, VCPIP1, SNRPB, ERMAP, SPA17, INTS15, FAM234A, ZNF765, MXD1, HDAC5, P4HB, CNOT4, GPR137, XRCC3, JOSD2, SGTA, MPHOSPH10, SPRYD7, DNAI3, MXRA8, C19orf48P, SARS2,
IER5L, MED26, ZSCAN12, PIMREG, RPP30, IER3IP1, TAOK2, MTA2, LOXL3, IFT70B, NLGN2, TMEM62, COQ4, WDR73, METTL5, TNFRSF8, RALGAPA2, APEX2, NME6, WDR45, ZNF74, TMEM175, CAST, PPP2R1B, HMGCL,
ST13, IP6K2, MEI1, ZNF267, MGST3, ZCCHC7, ORC1, SHARPIN, EMC7, ARF4, ZCCHC18, DYNC1I2, GFOD2, OSCAR, BKGD, TMEM121, ZNF823, AK9, STAG1, PLK1, HAUS7, LIN9, ARL2, CD63, RAE1,
SLC1A5, ZNF432, WDR82, CEP63, CORO6, GCC2, MDH1, EIPR1, KRT7, NSD2, TMEM79, SUMF1, RBM26, EFHB, DECR1, CKLF, ADO

Transcription factor: RBL2 (RB transcriptional corepressor like 2)
